SLC1A1 (Homo sapiens): relations recorded in curated interaction databases

SLC1A1 interacts with ACSL1 (BioGRID) [PMID 33961781]; ACSL3 (BioGRID) [PMID 33961781]; ACSL4 (BioGRID) [PMID 33961781]; ACVR1B (BioGRID) [PMID 33961781]; ADGRE5 (BioGRID) [PMID 33961781]; AGPAT2 (BioGRID) [PMID 33961781]; ALDH3B1 (BioGRID) [PMID 33961781]; APOOL (IntAct/BioGRID) [PMID 28514442, 33961781]; APP (BioGRID) [PMID 21832049]; AQP3 (BioGRID) [PMID 33961781]; ARL6IP5 (BioGRID/HPRD) [PMID 11242046]; ARL8A (BioGRID) [PMID 33961781]; ASPH (BioGRID) [PMID 33961781]; AUP1 (BioGRID) [PMID 33961781]; AXL (BioGRID) [PMID 33961781]; C1GALT1 (BioGRID) [PMID 32296183]; C5orf15 (BioGRID) [PMID 33961781]; CC2D1A (IntAct/BioGRID) [PMID 28514442, 33961781]; CD320 (IntAct/BioGRID) [PMID 28514442, 33961781]; CD3D (BioGRID) [PMID 33961781]; CHCHD6 (BioGRID) [PMID 33961781]; CHPT1 (IntAct/BioGRID) [PMID 28514442, 33961781]; CHSY1 (BioGRID) [PMID 33961781]; CMTM6 (BioGRID) [PMID 33961781]; CMTM8 (BioGRID) [PMID 33961781].
SLC1A1 interacts with COQ8B (BioGRID) [PMID 33961781]; COX15 (BioGRID) [PMID 33961781]; CPT1A (BioGRID) [PMID 33961781]; CST6 (IntAct/BioGRID) [PMID 28514442]; CST9L (BioGRID) [PMID 33961781]; CXCL16 (BioGRID) [PMID 33961781]; CXCR4 (IntAct/BioGRID) [PMID 27173435]; DAD1 (BioGRID) [PMID 33961781]; DERL1 (BioGRID) [PMID 33961781]; DHCR24 (BioGRID) [PMID 33961781]; DHRS7B (BioGRID) [PMID 33961781]; DLG1 (IntAct) [PMID 29144123, 30126976]; DLG4 (BioGRID) [PMID 17459877]; DNAJC19 (IntAct/BioGRID) [PMID 28514442, 33961781]; DPY19L1 (BioGRID) [PMID 33961781]; ECPAS (BioGRID) [PMID 33961781]; ELOVL1 (BioGRID) [PMID 33961781]; EPHA4 (IntAct/BioGRID) [PMID 28514442]; ERGIC3 (IntAct/BioGRID) [PMID 32296183]; EWSR1 (IntAct/BioGRID/HPRD) [PMID 16189514]; EXTL3 (BioGRID) [PMID 33961781]; FAM209A (IntAct/BioGRID) [PMID 32296183]; FAM210A (BioGRID) [PMID 33961781]; FCER1G (BioGRID) [PMID 32296183]; FFAR1 (BioGRID) [PMID 33961781].
SLC1A1 interacts with FGFR1 (IntAct/BioGRID) [PMID 28514442, 33961781]; FMC1 (IntAct/BioGRID) [PMID 28514442]; FNDC3B (BioGRID) [PMID 33961781]; FXYD3 (IntAct/BioGRID) [PMID 32296183]; GOLGA7 (IntAct/BioGRID) [PMID 28514442, 33961781]; GPAT4 (BioGRID) [PMID 33961781]; GPR89A (BioGRID) [PMID 33961781]; GPR89B (BioGRID) [PMID 33961781]; GPX8 (BioGRID) [PMID 33961781]; GRIN1 (BioGRID) [PMID 17459877]; GRIN2A (BioGRID) [PMID 17459877]; GRIN2B (BioGRID) [PMID 17459877]; GZMH (BioGRID) [PMID 33961781]; HACD2 (IntAct/BioGRID) [PMID 28514442, 33961781]; HIP1R (BioGRID) [PMID 33961781]; HLA-B (BioGRID) [PMID 33961781]; HLA-DQB1 (BioGRID) [PMID 33961781]; HNRNPH1 (BioGRID) [PMID 26760575]; HNRNPL (BioGRID) [PMID 28611215]; IFITM3 (BioGRID) [PMID 33961781]; INPPL1 (IntAct/BioGRID) [PMID 28514442, 33961781]; JAK1 (BioGRID) [PMID 33961781]; KDELR1 (BioGRID) [PMID 33961781]; KDELR3 (BioGRID) [PMID 33961781]; KLRB1 (BioGRID) [PMID 33961781].
SLC1A1 interacts with KRT73 (BioGRID) [PMID 33961781]; LAGE3 (BioGRID) [PMID 33961781]; LDLRAD1 (IntAct/BioGRID) [PMID 25416956, 31515488]; LGALS8 (IntAct/BioGRID) [PMID 26186194, 28514442, 33961781]; LGALS9 (BioGRID) [PMID 33961781]; LMNA (BioGRID) [PMID 24623722]; LPGAT1 (BioGRID) [PMID 33961781]; LRBA (BioGRID) [PMID 33961781]; MICU2 (IntAct/BioGRID) [PMID 28514442, 33961781]; MPC2 (IntAct/BioGRID) [PMID 28514442, 33961781]; NDFIP1 (IntAct/BioGRID) [PMID 28514442, 33961781]; NHERF2 (BioGRID) [PMID 33961781]; NIPAL1 (BioGRID) [PMID 33961781]; NRN1 (IntAct/BioGRID) [PMID 28514442, 33961781]; NTSR1 (BioGRID) [PMID 33961781]; NUMB (BioGRID) [PMID 33961781]; NUMBL (IntAct/BioGRID) [PMID 28514442, 33961781]; OPALIN (BioGRID) [PMID 33961781]; ORMDL3 (IntAct/BioGRID) [PMID 28514442, 33961781]; OXA1L (BioGRID) [PMID 33961781]; P2RY8 (BioGRID) [PMID 33961781]; PAGE1 (IntAct/BioGRID) [PMID 32296183]; PEX3 (BioGRID) [PMID 33961781]; PGAP4 (BioGRID) [PMID 33961781]; PIP4P1 (BioGRID) [PMID 33961781].
SLC1A1 interacts with POLD3 (BioGRID) [PMID 33961781]; POMGNT1 (BioGRID) [PMID 33961781]; PPOX (BioGRID) [PMID 33961781]; PRKCA (BioGRID/HPRD) [PMID 12843260]; PSEN1 (BioGRID) [PMID 33961781]; PTDSS2 (BioGRID) [PMID 33961781]; PTPMT1 (BioGRID) [PMID 33961781]; PXMP2 (IntAct/BioGRID) [PMID 28514442, 33961781]; RAB11A (BioGRID) [PMID 34079125]; RAB29 (BioGRID) [PMID 33961781]; RAB7A (BioGRID) [PMID 34432599]; RAB8A (IntAct/BioGRID) [PMID 28514442, 33961781]; RARS2 (BioGRID) [PMID 33961781]; RELL2 (BioGRID) [PMID 33961781]; RIPK3 (BioGRID) [PMID 33961781]; RNF5 (IntAct/BioGRID) [PMID 25416956, 32296183]; S1PR4 (BioGRID) [PMID 33961781]; SBSN (IntAct/BioGRID) [PMID 28514442, 33961781]; SEC61A2 (BioGRID) [PMID 33961781]; SFXN2 (BioGRID) [PMID 33961781]; SFXN3 (BioGRID) [PMID 33961781]; SLAMF1 (BioGRID) [PMID 26186194, 33961781]; SLC1A3 (BioGRID) [PMID 33961781]; SLC1A4 (BioGRID) [PMID 33961781]; SLC20A1 (BioGRID) [PMID 33961781].
SLC1A1 interacts with SLC25A17 (IntAct/BioGRID) [PMID 28514442]; SLC25A19 (BioGRID) [PMID 33961781]; SLC25A22 (BioGRID) [PMID 33961781]; SLC25A25 (BioGRID) [PMID 33961781]; SLC25A33 (BioGRID) [PMID 33961781]; SLC25A4 (BioGRID) [PMID 33961781]; SLC25A40 (BioGRID) [PMID 33961781]; SLC31A2 (BioGRID) [PMID 33961781]; SLC35A1 (IntAct/BioGRID) [PMID 32296183]; SNX17 (IntAct/BioGRID) [PMID 28514442, 33961781]; SNX3 (IntAct/BioGRID) [PMID 28514442, 33961781]; SORT1 (BioGRID) [PMID 33961781]; SPAG9 (BioGRID) [PMID 33961781]; SPG7 (BioGRID) [PMID 33961781]; STARD3 (BioGRID) [PMID 33961781]; STX17 (BioGRID) [PMID 33961781]; SURF4 (BioGRID) [PMID 33961781]; SYNPR (IntAct/BioGRID) [PMID 32296183]; TIMMDC1 (BioGRID) [PMID 33961781]; TM9SF1 (BioGRID) [PMID 33961781]; TM9SF4 (BioGRID) [PMID 33961781]; TMBIM6 (BioGRID) [PMID 33961781]; TMCO1 (BioGRID) [PMID 33961781]; TMEM126A (BioGRID) [PMID 33961781]; TMEM165 (BioGRID) [PMID 33961781].
SLC1A1 interacts with TMEM169 (BioGRID) [PMID 33961781]; TMEM179B (IntAct/BioGRID) [PMID 32296183]; TMEM209 (BioGRID) [PMID 33961781]; TMEM41B (BioGRID) [PMID 33961781]; TMEM70 (BioGRID) [PMID 33961781]; TMEM72 (BioGRID) [PMID 33961781]; TMEM9 (BioGRID) [PMID 33961781]; TMEM9B (BioGRID) [PMID 33961781]; TNFRSF10B (IntAct/BioGRID) [PMID 28514442, 33961781]; TOMM22 (BioGRID) [PMID 33961781]; TSPAN10 (BioGRID) [PMID 33961781]; TUBA1A (BioGRID) [PMID 33961781]; TVP23C (BioGRID) [PMID 33961781]; UBXN8 (BioGRID) [PMID 33961781]; UPK2 (BioGRID) [PMID 33961781]; VAMP7 (BioGRID) [PMID 33961781]; VAPB (BioGRID) [PMID 33961781]; VKORC1L1 (BioGRID) [PMID 33961781]; VMP1 (BioGRID) [PMID 33961781]; VRK2 (BioGRID) [PMID 33961781]; VSIG4 (BioGRID) [PMID 33961781]; YIF1B (BioGRID) [PMID 33961781]; YIPF3 (BioGRID) [PMID 33961781]; YIPF5 (BioGRID) [PMID 33961781]; YIPF6 (BioGRID) [PMID 33961781].